GO term: kinetochore
Species: Candida tropicalis MYA-3404
Database: Gene Ontology annotations
Description: A multisubunit complex that is located at the centromeric region of DNA and provides an attachment point for the spindle microtubules.
Identifier: GO:0000776
Synonyms: condensed chromosome kinetochore; condensed nuclear chromosome kinetochore
Parent terms: is a intracellular membraneless organelle; is a supramolecular complex; part of condensed chromosome, centromeric region
Child terms with annotated genes: outer kinetochore (3)
Aspect: cellular component
Evidence codes: IEA electronic annotation

Genes annotated directly: located in, IEA (8):
NUF2, CSE4, CTRG_04408, MAD2, MTW1, DAD2, CTRG_05667, IPL1

Further genes annotated to more specific terms (2):
- DAM1 (Dam1p)
- DAD1 (Dad1p)
